Compound: PD-0179483
Species: Homo sapiens
Database: Probes & Drugs

Targets (4):
- FGFR1 (fibroblast growth factor receptor 1): biochemical pActivity 6.61
- PDGFRA (platelet derived growth factor receptor alpha): biochemical pActivity 6.33
- PDGFRB (platelet derived growth factor receptor beta): biochemical pActivity 6.33
- SRC (SRC proto-oncogene, non-receptor tyrosine kinase): biochemical pActivity 8.04
